Organism: Homo sapiens
Source: Probes & Drugs

Targets (59):
- ABCB11 (ATP binding cassette subfamily B member 11): biochemical pActivity 4.33
- ADRA1A (adrenoceptor alpha 1A): biochemical pActivity 7.7
- ADRA1B (adrenoceptor alpha 1B): biochemical pActivity 5.92
- ADRA1D (adrenoceptor alpha 1D): biochemical pActivity 5.92
- ADRA2A (adrenoceptor alpha 2A): biochemical pActivity 7.7
- ADRA2B (adrenoceptor alpha 2B): biochemical pActivity 5.92
- ADRA2C (adrenoceptor alpha 2C): biochemical pActivity 5.92
- ALDH1A1 (aldehyde dehydrogenase 1 family member A1): biochemical pActivity 4.42
- BLM (BLM RecQ like helicase): biochemical pActivity 4.15
- CHRM1 (cholinergic receptor muscarinic 1): biochemical pActivity 5.48; cellular pActivity 5.85
- CHRM2 (cholinergic receptor muscarinic 2): biochemical pActivity 5.72; cellular pActivity 5.97
- CHRM3 (cholinergic receptor muscarinic 3): biochemical pActivity 5.72; cellular pActivity 6.19
- CHRM4 (cholinergic receptor muscarinic 4): cellular pActivity 6.11
- CHRM5 (cholinergic receptor muscarinic 5): biochemical pActivity 5.72; cellular pActivity 6.57
- CNR1 (cannabinoid receptor 1): cellular pActivity 5.03
- CYP3A4 (cytochrome P450 family 3 subfamily A member 4): biochemical pActivity 4.4
- DRD1 (dopamine receptor D1): biochemical pActivity 6.56; cellular pActivity 6.42
- DRD2 (dopamine receptor D2): antagonist; biochemical pActivity 5.32
- DRD3 (dopamine receptor D3): binding agent; biochemical pActivity 5.41; cellular pActivity 5.82
- DRD4 (dopamine receptor D4): biochemical pActivity 5.48
- DRD5 (dopamine receptor D5): binding agent
- FBXO3 (F-box protein 3): biochemical pActivity 5.0
- FFP: biochemical pActivity 4.85
- HPGD (15-hydroxyprostaglandin dehydrogenase): biochemical pActivity 4.4
- HRH1 (histamine receptor H1): antagonist; biochemical pActivity 8.75; cellular pActivity 8.82
- HRH2 (histamine receptor H2): biochemical pActivity 7.27; cellular pActivity 6.0
- HRH4 (histamine receptor H4): binding agent; biochemical pActivity 6.12
- HTR1A (5-hydroxytryptamine receptor 1A): biochemical pActivity 6.1
- HTR1B (5-hydroxytryptamine receptor 1B): biochemical pActivity 6.1
- HTR1D (5-hydroxytryptamine receptor 1D): biochemical pActivity 6.1
- HTR1F (5-hydroxytryptamine receptor 1F): biochemical pActivity 6.1
- HTR2A (5-hydroxytryptamine receptor 2A): biochemical pActivity 8.57
- HTR2B (5-hydroxytryptamine receptor 2B): biochemical pActivity 8.57
- HTR2C (5-hydroxytryptamine receptor 2C): inverse agonist, antagonist; biochemical pActivity 8.75; cellular pActivity 8.76
- HTR3A (5-hydroxytryptamine receptor 3A): biochemical pActivity 7.16; cellular pActivity 6.6
- HTR3B (5-hydroxytryptamine receptor 3B): biochemical pActivity 7.16; cellular pActivity 6.6
- HTR3C (5-hydroxytryptamine receptor 3C): biochemical pActivity 5.85
- HTR3D (5-hydroxytryptamine receptor 3D): biochemical pActivity 5.85
- HTR3E (5-hydroxytryptamine receptor 3E): biochemical pActivity 5.85
- HTR6 (5-hydroxytryptamine receptor 6): binding agent, antagonist; biochemical pActivity 7.1; cellular pActivity 7.24
- HTR7 (5-hydroxytryptamine receptor 7): antagonist; biochemical pActivity 7.45
- HTT (huntingtin): biochemical pActivity 4.45
- KCNH2 (potassium voltage-gated channel subfamily H member 2): biochemical pActivity 4.78
- KMT2A (lysine methyltransferase 2A): biochemical pActivity 4.6
- LMNA (lamin A/C): biochemical pActivity 6.8
- LPAR1 (lysophosphatidic acid receptor 1): antagonist; biochemical pActivity 7.0
- MEN1 (menin 1): biochemical pActivity 4.6
- OPRK1 (opioid receptor kappa 1): agonist; biochemical pActivity 6.38
- OPRM1 (opioid receptor mu 1): biochemical pActivity 4.56
- PMP22 (peripheral myelin protein 22): biochemical pActivity 4.07
- SCN1A (sodium voltage-gated channel alpha subunit 1): biochemical pActivity 5.26
- SCN2A (sodium voltage-gated channel alpha subunit 2): biochemical pActivity 5.26
- SCN3A (sodium voltage-gated channel alpha subunit 3): biochemical pActivity 5.26
- SLC18A2 (solute carrier family 18 member A2): biochemical pActivity 5.34
- SLC6A2 (solute carrier family 6 member 2): biochemical pActivity 7.58
- SLC6A3 (solute carrier family 6 member 3): binding agent; biochemical pActivity 5.03
- SLC6A4 (solute carrier family 6 member 4): inhibitor; biochemical pActivity 4.99; cellular pActivity 5.82
- TP53 (tumor protein p53): biochemical pActivity 4.5
- TYRR: biochemical pActivity 4.14

Compound: MIANSERIN
